Compound: FLUSPIRILENE
Species: Homo sapiens
Database: Probes & Drugs

Targets (86):
- ADORA3 (adenosine A3 receptor): biochemical pActivity 5.4
- ADRA1A (adrenoceptor alpha 1A): biochemical pActivity 5.77
- ADRA2A (adrenoceptor alpha 2A): biochemical pActivity 6.24
- ADRA2B (adrenoceptor alpha 2B): biochemical pActivity 6.19
- ADRA2C (adrenoceptor alpha 2C): biochemical pActivity 6.0
- ADRB1 (adrenoceptor beta 1): biochemical pActivity 4.7
- ADRB2 (adrenoceptor beta 2): biochemical pActivity 5.0
- ALOX15 (arachidonate 15-lipoxygenase): biochemical pActivity 4.6
- ARRB1 (arrestin beta 1): biochemical pActivity 6.0
- AVPR1A (arginine vasopressin receptor 1A): biochemical pActivity 4.9
- AVPR2 (arginine vasopressin receptor 2): biochemical pActivity 4.63
- BLM (BLM RecQ like helicase): biochemical pActivity 4.4
- CACNA1C (calcium voltage-gated channel subunit alpha1 C): biochemical pActivity 8.12; cellular pActivity 5.75
- CACNG1 (calcium voltage-gated channel auxiliary subunit gamma 1): inhibitor
- CCK (cholecystokinin): biochemical pActivity 6.0
- CCKBR (cholecystokinin B receptor): biochemical pActivity 6.0
- CHRM1 (cholinergic receptor muscarinic 1): biochemical pActivity 4.88
- CHRM2 (cholinergic receptor muscarinic 2): biochemical pActivity 5.3
- CHRM3 (cholinergic receptor muscarinic 3): biochemical pActivity 5.09
- CNR1 (cannabinoid receptor 1): biochemical pActivity 4.92
- CYP1A2 (cytochrome P450 family 1 subfamily A member 2): biochemical pActivity 4.9
- CYP2C19 (cytochrome P450 family 2 subfamily C member 19): biochemical pActivity 4.95
- CYP2C9 (cytochrome P450 family 2 subfamily C member 9): biochemical pActivity 4.4
- CYP2D6 (cytochrome P450 family 2 subfamily D member 6 (gene/pseudogene)): biochemical pActivity 5.4
- CYP3A4 (cytochrome P450 family 3 subfamily A member 4): biochemical pActivity 5.2
- CYSLTR1 (cysteinyl leukotriene receptor 1): biochemical pActivity 6.0
- DNAB: biochemical pActivity 4.89
- DRD1 (dopamine receptor D1): biochemical pActivity 5.85
- DRD2 (dopamine receptor D2): inhibitor, antagonist; biochemical pActivity 7.37; drug target
- DRD3 (dopamine receptor D3): biochemical pActivity 7.0
- DRD4 (dopamine receptor D4): biochemical pActivity 8.26
- FFP: biochemical pActivity 4.22
- GAA (alpha glucosidase): biochemical pActivity 5.3
- GABRA1 (gamma-aminobutyric acid type A receptor subunit alpha1): biochemical pActivity 6.0
- GHSR (growth hormone secretagogue receptor): biochemical pActivity 5.15
- GLRA1 (glycine receptor alpha 1): cellular pActivity 5.92
- GMNN (geminin DNA replication inhibitor): biochemical pActivity 4.55
- HIF1A (hypoxia inducible factor 1 subunit alpha): biochemical pActivity 4.6
- HRH1 (histamine receptor H1): antagonist; biochemical pActivity 7.9
- HTR1A (5-hydroxytryptamine receptor 1A): antagonist; biochemical pActivity 7.2
- HTR1B (5-hydroxytryptamine receptor 1B): biochemical pActivity 5.95
- HTR1D (5-hydroxytryptamine receptor 1D): antagonist; biochemical pActivity 6.0
- HTR1E (5-hydroxytryptamine receptor 1E): antagonist; biochemical pActivity 5.6
- HTR2A (5-hydroxytryptamine receptor 2A): antagonist; biochemical pActivity 8.0; cellular pActivity 5.96
- HTR2B (5-hydroxytryptamine receptor 2B): cellular pActivity 6.08
- HTR2C (5-hydroxytryptamine receptor 2C): biochemical pActivity 4.77
- HTR3A (5-hydroxytryptamine receptor 3A): biochemical pActivity 5.3
- HTR6 (5-hydroxytryptamine receptor 6): cellular pActivity 5.92
- HTT (huntingtin): biochemical pActivity 4.85
- KCNH2 (potassium voltage-gated channel subfamily H member 2): biochemical pActivity 6.52
- KCNK2 (potassium two pore domain channel subfamily K member 2): biochemical pActivity 6.63
- KMT2A (lysine methyltransferase 2A): biochemical pActivity 5.12
- L3MBTL1 (L3MBTL histone methyl-lysine binding protein 1): biochemical pActivity 4.6
- LMNA (lamin A/C): biochemical pActivity 4.9
- LOXA: biochemical pActivity 5.39
- MAPK1 (mitogen-activated protein kinase 1): biochemical pActivity 4.65
- MAPT (microtubule associated protein tau): biochemical pActivity 4.7
- MC3R (melanocortin 3 receptor): biochemical pActivity 5.19
- MC4R (melanocortin 4 receptor): biochemical pActivity 4.79
- MEN1 (menin 1): biochemical pActivity 5.12
- MLNR (motilin receptor): biochemical pActivity 5.0
- MTOR (mechanistic target of rapamycin kinase): cellular pActivity 4.63
- NFKB1 (nuclear factor kappa B subunit 1): biochemical pActivity 5.0
- NFO: biochemical pActivity 4.4
- NPSR1 (neuropeptide S receptor 1): biochemical pActivity 5.0
- NR1I2 (nuclear receptor subfamily 1 group I member 2): biochemical pActivity 4.75
- NTS (neurotensin): biochemical pActivity 6.0
- OPRD1 (opioid receptor delta 1): biochemical pActivity 5.17
- OPRK1 (opioid receptor kappa 1): biochemical pActivity 5.83
- OPRL1 (opioid related nociceptin receptor 1): cellular pActivity 6.3
- OPRM1 (opioid receptor mu 1): biochemical pActivity 5.92
- PMP22 (peripheral myelin protein 22): biochemical pActivity 4.67
- RAD51 (RAD51 recombinase): biochemical pActivity 4.7
- REP: biochemical pActivity 5.22
- RORC (RAR related orphan receptor C): biochemical pActivity 4.75
- SCN10A (sodium voltage-gated channel alpha subunit 10): biochemical pActivity 6.89
- SIGMAR1 (sigma receptor chaperone 1): biochemical pActivity 6.82
- SLC29A1 (solute carrier family 29 member 1 (Augustine blood group)): biochemical pActivity 4.61
- SLC6A2 (solute carrier family 6 member 2): biochemical pActivity 5.22
- SLC6A3 (solute carrier family 6 member 3): biochemical pActivity 5.52
- SLC6A4 (solute carrier family 6 member 4): biochemical pActivity 6.49
- TAC1 (tachykinin precursor 1): biochemical pActivity 6.0
- TBXA2R (thromboxane A2 receptor): biochemical pActivity 6.0
- THPO (thrombopoietin): biochemical pActivity 4.9
- TP53 (tumor protein p53): biochemical pActivity 4.8
- XBP1 (X-box binding protein 1): biochemical pActivity 5.0
